GREM2 (Homo sapiens): relations recorded in curated interaction databases

GREM2 interacts with AGO2 (BioGRID) [PMID 29955039]; AHCYL2 (BioGRID) [PMID 33961781]; ANKRD52 (BioGRID) [PMID 33961781]; BMP1 (BioGRID) [PMID 33961781]; BMP2 (HPRD) [PMID 15039429]; BMP4 (HPRD) [PMID 15039429]; CST1 (BioGRID) [PMID 33961781]; CST4 (BioGRID) [PMID 33961781]; DCAF16 (BioGRID) [PMID 33961781]; FBN2 (BioGRID) [PMID 33961781]; FERMT2 (BioGRID) [PMID 33961781]; FGFR1 (BioGRID) [PMID 33961781]; HECTD3 (BioGRID) [PMID 33961781]; HLA-F (BioGRID) [PMID 33961781]; KBTBD6 (BioGRID) [PMID 33961781]; KBTBD7 (BioGRID) [PMID 33961781]; LDLR (BioGRID) [PMID 33961781]; LRP2 (BioGRID) [PMID 33961781]; MAEA (BioGRID) [PMID 33961781]; MAPK14 (BioGRID) [PMID 33961781]; MKLN1 (BioGRID) [PMID 33961781]; NACC1 (BioGRID) [PMID 33961781]; NOTCH2 (BioGRID) [PMID 33961781]; PPP2CA (BioGRID) [PMID 33961781]; PRKCI (BioGRID) [PMID 33961781].
GREM2 interacts with RNF123 (BioGRID) [PMID 33961781]; SLCO1A2 (BioGRID) [PMID 33961781]; SNX27 (BioGRID) [PMID 33961781]; SORL1 (BioGRID) [PMID 33961781]; SQSTM1 (BioGRID) [PMID 33961781]; UBAC1 (BioGRID) [PMID 33961781]; UBR1 (BioGRID) [PMID 33961781]; VWDE (BioGRID) [PMID 33961781]; WAPL (BioGRID) [PMID 33961781]; WDHD1 (BioGRID) [PMID 33961781]; ZMYND19 (BioGRID) [PMID 33961781]; ZZEF1 (BioGRID) [PMID 33961781].